Phenotype: Hydranencephaly
Species: Homo sapiens
Database: Human Phenotype Ontology gene annotations
Description: A defect of development of the brain characterized by replacement of greater portions of the cerebral hemispheres and the corpus striatum by cerebrospinal fluid (CSF) and glial tissue.
Identifier: HP:0002324
Synonyms: Hydrancephaly
Parent terms: is a Anencephaly

Genes with this phenotype in their diseases (9):
- CEP55 (centrosomal protein 55): multinucleated neurons-anhydramnios-renal dysplasia-cerebellar hypoplasia-hydranencephaly syndrome (OMIM:236500, 12/12)
- ESAM (endothelial cell adhesion molecule): neurodevelopmental disorder with intracranial hemorrhage, seizures, and spasticity (OMIM:620371, 1/1)
- FLVCR2 (FLVCR choline and putative heme transporter 2): proliferative vasculopathy and hydranencephaly-hydrocephaly syndrome (OMIM:225790, 3/7)
- GPKOW (G-patch domain and KOW motifs): Lethal intrauterine growth restriction-cortical malformation-congenital contractures syndrome (ORPHA:2570, occasional)
- NDE1 (nudE neurodevelopment protein 1): NDE1-related microhydranencephaly (OMIM:605013)
- PHGDH (phosphoglycerate dehydrogenase): Neu-Laxova syndrome 1 (OMIM:256520)
- SNRPB (small nuclear ribonucleoprotein polypeptides B and B1): Cerebrocostomandibular syndrome (ORPHA:1393, occasional)
- TBX15 (T-box transcription factor 15): pelviscapular dysplasia (OMIM:260660)
- WDR81 (WD repeat domain 81): hydrocephalus, congenital, 3, with brain anomalies (OMIM:617967, 1/5)
